Structure: interdigital region between forelimb digits 3 and 4
Species: Mus musculus
Database: Alliance of Genome Resources curated wild-type expression
Identifier: EMAPA:17451
Parent terms: is a forelimb interdigital region
Child terms with annotated genes: interdigital region between forelimb digits 3 and 4 mesenchyme (4)
Aspect: anatomical structure

Genes expressed here (12):
- Dach1 (dachshund family transcription factor 1): (TS20, RNA in situ) PMID:9915577
- Dll1 (delta like canonical Notch ligand 1): (TS23, RNA in situ) PMID:21267068
- Fstl1 (follistatin-like 1): (TS21, RNA in situ) PMID:15733672
- Igf1 (insulin-like growth factor 1): (TS20, RNA in situ) PMID:9685224; (TS21, RNA in situ) PMID:9685224
- Igfbp2 (insulin-like growth factor binding protein 2): (TS21, RNA in situ) PMID:9685224
- Igfbp4 (insulin-like growth factor binding protein 4): (TS20, RNA in situ) PMID:9685224; (TS20, RNA in situ) PMID:15733672
- Klhl5 (kelch-like 5): (TS23, RNA in situ) PMID:21267068
- Lpl (lipoprotein lipase): (TS23, RNA in situ) PMID:21267068
- Msx2 (msh homeobox 2): (TS21, RNA in situ) PMID:18729207; (TS20, RNA in situ) PMID:18729207
- Plpp3 (phospholipid phosphatase 3): (TS23, RNA in situ) PMID:21267068
- Trem2 (triggering receptor expressed on myeloid cells 2): (TS23, RNA in situ) PMID:21267068
- Tshz1 (teashirt zinc finger family member 1): (TS23, RNA in situ) PMID:21267068

Further genes annotated to more specific terms (4):
- Galnt9 (polypeptide N-acetylgalactosaminyltransferase 9)
- Nell2 (NEL-like 2)
- Sall1 (spalt like transcription factor 1)
- Sgk1 (serum/glucocorticoid regulated kinase 1)
